Set: 19116885-table3
Species: Homo sapiens
Database: Harmonizome dataset GeneSigDB Published Gene Signatures
Study: PMID:19116885
Link: http://genesigdb.org/genesigdb/signaturedetail.jsp?signatureId=19116885-table3
Set type: PubMedID
Association: gene-PubMedID associations by PubMedID of publication reporting gene signature
Measurement: association by data aggregation

Genes (49):
AGPS ALDOA CAMK2G CDH2 CDKN1C CSDE1 CSE1L CSNK1G2 DHX40 DLAT EFHD1 EIF4ENIF1 ELOVL6 FEM1B GNAQ GPRC5C HACE1 IGF2 KCNH1 KLKB1 MEN1 NDUFA10 NOLC1 NTN1 PCNA
PCYT1A PDE7A PFKL PIK3C2A PRDM2 RAPGEF2 RASA3 RBM22 RGS12 RNF2 RPS6KA1 SCD5 SMAD3 SMPDL3B SRP68 STK3 TATDN1 TBC1D15 TBK1 TENM4 TIMM23 TMSB10 TNR UQCRB
